microRNA set: embryonic brain development
Species: Homo sapiens
Database: miEAA, miRPathDB GO Biological process mature

microRNAs (5):
- hsa-miR-196a-5p
- hsa-miR-22-3p
- hsa-miR-300
- hsa-miR-624-3p
- hsa-miR-744-5p
